Organism: Homo sapiens
Source: Enrichr library CCLE Proteomics 2020
Set type: proteins with high abundance in a cell line or tissue by mass spectrometry
Resource: https://portals.broadinstitute.org/ccle

Genes (361):
RBFOX2, TSLIG3B, WWP1, TTC9C, SCAND1, TRAK2, TWF2, PPFIBP1, RNF20, PDF, BCAR1, ZMYND8, MAGEC2, ACP6, STX1A, TRIM9, ZIC2, NUDT7, IGHG3, OXNAD1, GRM5, ACAA2, FOXA2, GOT1, PLIN4,
NOMO1, NSUN3, SERPINF1, ATP5PO, CCBE1, POLDIP2, FOXP1, ENOX2, STK31, SAMD4A, PHLDA1, MTRF1L, TOX2, SPTAN1, AUH, PRTFDC1, IRS1, MTX2, AFAP1L2, DUSP4, NFAT5, TCF7L2, TUBB2B, CTBP2, SLK,
SEPTIN11, TOMM5, STX2, LYRM7, CELF1, CBR4, PMP2, DECR1, BAG2, ZNF507, SNAPC3, EEF2KMT, NR2C1, KPTN, SPAG5, ZEB1, ID1, FABP4, ATP5F1A, SEMA3A, TSC22D1, SPRY4, KIAA0586, ALPK3, EFCAB7,
ZC3HAV1L, DLX1, PITPNA, LIMS1, LOXL1, RASSF8, MEIS2, CDH11, MEF2A, CCDC51, SNAP25, CARMIL2, TCERG1, SH2B2, IPO5, AMPD1, EXOSC1, NDUFAF1, ABHD4, DNAJC14, IKBIP, PPP1R3A, RANGAP1, USP9Y, CPLX2,
SEZ6L, PRKD1, EML6, DNTTIP1, POLR2E, CLP1, EFEMP2, TRIM44, DDX12P, CCDC112, SPDL1, SORCS1, CA3, POU3F3, ZNF444, APOA1, HGFAC, ARL14EP, ATP5F1B, DMRTA2, ZNF574, HPDL, MACROD1, AP3B2, PCCB,
ETV1, KNSTRN, PHF14, TRAK1, AGR2, ALKBH1, LDAH, UQCC6, ETV6, METAP1D, PHC2, CEMIP2, PRDM11, RPIA, PRSS21, ZSCAN12, NT5E, LRRCC1, FOXD2, ZNF319, RBM45, CHGB, ZMYM5, PID1, FXR2,
SFMBT2, HASPIN, DNAH12, FGL2, SCG3, DCTN5, DTYMK, RTRAF, PSMA4, PDLIM5, RPUSD2, FHL1, HSPH1, ATF7IP, APIP, ILK, TIMP3, PKD1, FREM1, WDR48, SPIN2B, ZNF688, STAMBPL1, RGS1, NSUN6,
LRP5, PIBF1, IGF2BP2, TOMM40, SPRED1, FAM241A, SINHCAF, MAGEA3, NSMCE4A, NOL4, SYP, TPD52L2, NFE2L3, PPP1R12A, HOXA10, DPCD, ZNF513, FRMD4B, SCO1, JAG1, GLYATL2, FBXL15, ITPRID2, ACADM, FUBP3,
ABCA10, MPO, TGS1, SSB, ECSIT, CDKN3, ARNT2, BTG3, CLPX, MBNL2, MANEAL, BCHE, VDAC1, RIMS2, EXOSC8, SUGT1, SH2D2A, HSPBP1, KHDRBS3, EPHB1, ACADVL, KRAS, LAMB1, SLC25A14, GLUD1,
TRIM67, NOXO1, PBX1, ZFPM1, SHMT2, CDCA4, MYBPH, SAE1, PKM, GNG2, NDEL1, FSD1L, PSMB5, ZNF669, IGSF21, PCLO, ABCC4, RPSA, MTHFD2L, AFG2B, PTGR3, IGF2BP3, IRF2BPL, MGME1, TSPOAP1,
FOXK1, SERPINH1, IKZF5, CPLX1, PIK3R6, RUVBL1, TMEM161A, CKAP2, INTS13, LAPTM4B, EEF1D, PCSK1, OBSL1, INO80D, SPATS2L, ENKD1, TPX2, METTL15, APOA4, WDR5, OAF, HNRNPUL2, SCG2, RUSC1, ITFG2,
DCAF4, ASPH, RAB30, SNAPC5, LCORL, AKIRIN1, NOL4L, CDC42EP3, CFAP97, ZFP37, UBALD2, UACA, WWTR1, UCHL5, POP7, RPL22, GNG4, RNF2, EFNB2, BORA, PDGFC, HMGA2, GALK2, COA1, NAIF1,
CHP1, GALNT10, CLCA2, SVIL, LAMC1, PPP1R14A, EFHB, AEBP1, KLHL13, TSPYL1, HIBCH, DLX2, CCNB3, EID1, EXOSC2, PRDM8, PFAS, SF3A3, KLF4, MYH3, NAV3, EXOSC5, RBM20, SPRYD4, CNOT8,
FNDC3A, NOSIP, TTC31, MFAP5, TRMT10C, MAGI1, ATP5F1E, NXT2, CEND1, TBX3, BCAR3, PDZK1, SATB2, SLMAP, NDUFB9, GTF2A2, SNAPC2, ATP5ME, RPGR, MOCOS, HOXC8, ANKMY2, MRPS35, TSHZ2, DUSP28,
NDE1, HPCAL1, MT1E, DDX1, TULP3, ATG4A, RET, HAPSTR1, KIF18A, CDR2, ZSCAN25

Gene set: CALU6 LUNG TenPx24
